Set: MP:0006072 abnormal retinal apoptosis
Species: Mus musculus
Database: Enrichr library MGI Mammalian Phenotype 2017
Set type: genes associated with a phenotype

Genes (41):
Kidins220, Mir124a-1, Asic3, Mmp9, Rdh12, Fasl, Bbs10, Cngb3, Adrb2, Rho, Atp1b2, Fgf10, ZNF274, Rb1, Xrcc5, Sema4a, Fam161a, Cerkl, Ahi1, Plat, Nr2e3, Neurod1, Pou4f2, Bmpr1b, Prph2,
Uchl3, INS, Ddit4, Lamb2, Fos, Slc4a3, Mertk, Pdgfrb, Foxn4, Bhlhe23, Syne2, Grk1, Sstr1, Tulp1, Atoh7, Cacna1f
